# fructose 2,6-bisphosphate metabolic process

Organism: Caenorhabditis elegans
Source: Gene Ontology annotations
Aspect: biological process
Evidence codes: IBA biological aspect of ancestor; IEA electronic annotation

The chemical reactions and pathways involving fructose 2,6-bisphosphate. The D enantiomer is an important regulator of the glycolytic and gluconeogenic pathways. It inhibits fructose 1,6-bisphosphatase and activates phosphofructokinase.

Genes annotated directly (2):
- pfkb-1.1 (6-phosphofructo-2-kinase domain-containing protein): involved in, IEA; IBA
- pfkb-1.2 (Fructose-2,6-bisphosphatase): involved in, IEA; IBA

Identifier: GO:0006003
Synonyms: fructose 2,6-bisphosphate metabolism
Parent terms: is a organophosphate metabolic process; is a carbohydrate derivative metabolic process
